Organism: Escherichia coli K-12 MG1655
Source: iModulonDB, dataset modulome
Method: independent component analysis of an RNA expression compendium
Expression variance explained: 1.31%

Member genes:
- thiQ (b0066): thiamine ABC transporter ATP binding subunit [Inorganic ion transport and metabolism]
- thiP (b0067): thiamine ABC transporter membrane subunit [Inorganic ion transport and metabolism]
- thiB (b0068): thiamine ABC transporter periplasmic binding protein [Inorganic ion transport and metabolism]
- yegX (b2102): putative hydrolase [Cell wall/membrane/envelope biogenesis]
- thiD (b2103): bifunctional hydroxymethylpyrimidine kinase/phosphomethylpyrimidine kinase [Coenzyme transport and metabolism]
- thiM (b2104): hydroxyethylthiazole kinase [Nucleotide transport and metabolism]
- thiH (b3990): 2-iminoacetate synthase [Coenzyme transport and metabolism]
- thiG (b3991): 1-deoxy-D-xylulose 5-phosphate:thiol sulfurtransferase [Coenzyme transport and metabolism]
- thiF (b3992): ThiS adenylyltransferase [Coenzyme transport and metabolism]
- thiE (b3993): thiamine phosphate synthase [Coenzyme transport and metabolism]
- thiC (b3994): phosphomethylpyrimidine synthase [Coenzyme transport and metabolism]
- thiS (b4407): sulfur carrier protein ThiS [Coenzyme transport and metabolism]

iModulon: Thiamine iModulon
Regulator: Thiamine diphosphate
Function: Thiamine uptake and biosynthesis
Category: Cofactor Metabolism
Overlap with the known regulon: precision 67%, recall 100%
